# TG(20:5(5Z,8Z,11Z,14Z,17Z)/18:4(6Z,9Z,12Z,15Z)/22:5(7Z,10Z,13Z,16Z,19Z))

Organism: Homo sapiens
Source: Harmonizome dataset HMDB Metabolites of Enzymes
Set type: metabolite
Association: protein-metabolite associations by manual literature curation
Measurement: association by literature curation

Genes (34):
- MTTP (microsomal triglyceride transfer protein)
- PNPLA4 (patatin like domain 4, phospholipase and triacylglycerol lipase)
- LIPF (lipase F, gastric type)
- PNLIPRP2 (pancreatic lipase related protein 2 (gene/pseudogene))
- CD36 (CD36 molecule (CD36 blood group))
- PNLIPRP1 (pancreatic lipase related protein 1)
- LIPC (lipase C, hepatic type)
- CES1 (carboxylesterase 1)
- LPL (lipoprotein lipase)
- APOA5 (apolipoprotein A5)
- DGAT2 (diacylglycerol O-acyltransferase 2)
- APOA4 (apolipoprotein A4)
- PNPLA3 (patatin like domain 3, 1-acylglycerol-3-phosphate O-acyltransferase)
- DGAT1 (diacylglycerol O-acyltransferase 1)
- PNLIP (pancreatic lipase)
- APOC3 (apolipoprotein C3)
- MOGAT3 (monoacylglycerol O-acyltransferase 3)
- LIPA (lipase A, lysosomal acid type)
- CETP (cholesteryl ester transfer protein)
- CPT1B (carnitine palmitoyltransferase 1B)
- SLC27A1 (solute carrier family 27 member 1)
- APOE (apolipoprotein E)
- CPT2 (carnitine palmitoyltransferase 2)
- MOGAT2 (monoacylglycerol O-acyltransferase 2)
- MGLL (monoglyceride lipase)
- PLB1 (phospholipase B1)
- P4HB (prolyl 4-hydroxylase subunit beta)
- CPT1A (carnitine palmitoyltransferase 1A)
- APOB (apolipoprotein B)
- LIPG (lipase G, endothelial type)
- MOGAT1 (monoacylglycerol O-acyltransferase 1)
- APOA1 (apolipoprotein A1)
- LIPE (lipase E, hormone sensitive type)
- CEL (carboxyl ester lipase)

Link: http://www.hmdb.ca/metabolites/HMDB55782
